Gene set: TG(22:1(13Z)/20:3n6/24:1(15Z))
Species: Homo sapiens
Database: Harmonizome dataset HMDB Metabolites of Enzymes
Link: http://www.hmdb.ca/metabolites/HMDB51715
Set type: metabolite
Association: protein-metabolite associations by manual literature curation
Measurement: association by literature curation

Genes (34):
- PNPLA3 (patatin like domain 3, 1-acylglycerol-3-phosphate O-acyltransferase)
- APOE (apolipoprotein E)
- PNLIP (pancreatic lipase)
- LIPA (lipase A, lysosomal acid type)
- PNLIPRP1 (pancreatic lipase related protein 1)
- CPT2 (carnitine palmitoyltransferase 2)
- APOC3 (apolipoprotein C3)
- CES1 (carboxylesterase 1)
- DGAT1 (diacylglycerol O-acyltransferase 1)
- LIPE (lipase E, hormone sensitive type)
- PLB1 (phospholipase B1)
- APOA1 (apolipoprotein A1)
- SLC27A1 (solute carrier family 27 member 1)
- LIPG (lipase G, endothelial type)
- MTTP (microsomal triglyceride transfer protein)
- APOB (apolipoprotein B)
- MGLL (monoglyceride lipase)
- CPT1A (carnitine palmitoyltransferase 1A)
- CPT1B (carnitine palmitoyltransferase 1B)
- MOGAT1 (monoacylglycerol O-acyltransferase 1)
- CEL (carboxyl ester lipase)
- LIPF (lipase F, gastric type)
- LPL (lipoprotein lipase)
- LIPC (lipase C, hepatic type)
- MOGAT2 (monoacylglycerol O-acyltransferase 2)
- P4HB (prolyl 4-hydroxylase subunit beta)
- DGAT2 (diacylglycerol O-acyltransferase 2)
- PNPLA4 (patatin like domain 4, phospholipase and triacylglycerol lipase)
- APOA5 (apolipoprotein A5)
- PNLIPRP2 (pancreatic lipase related protein 2 (gene/pseudogene))
- MOGAT3 (monoacylglycerol O-acyltransferase 3)
- CD36 (CD36 molecule (CD36 blood group))
- APOA4 (apolipoprotein A4)
- CETP (cholesteryl ester transfer protein)
